Organism: Rattus norvegicus
Source: Reactome, Enrichment Map gene sets
Note: members projected from human orthologs

Genes (469):
Aaas, Abl1, Actr1a, Adrm1, Ahctf1, Ajuba, Akap9, Akt1, Akt2, Akt3, Alms1, Anapc1, Anapc10, Anapc15, Anapc16, Anapc2, Anapc4, Anapc5, Anapc7, Ankle2, Arpp19, Aurka, Aurkb, B9d2, Banf1,
Birc5, Blzf1, Bora, Btrc, Bub1, Bub1b, Cables1, Cc2d1b, Ccna1, Ccna2, Ccnb1, Ccnb2, Ccnb2-ps2, Ccnd1, Ccnd2, Ccnd3, Ccne1, Ccne2, Ccnh, Ccp110, Cdc14a, Cdc16, Cdc20, Cdc23, Cdc25a,
Cdc25b, Cdc25c, Cdc26, Cdc27, Cdc6, Cdc7, Cdca5, Cdca8, Cdk1, Cdk11b, Cdk2, Cdk4, Cdk5rap2, Cdk6, Cdk7, Cdkn1a, Cdkn1b, Cdkn1c, Cdkn2b, Cdkn2d, Cdt1, Cenpa, Cenpc, Cenpe, Cenpf,
Cenph, Cenpi, Cenpk, Cenpl, Cenpm, Cenpn, Cenpo, Cenpp, Cenpq, Cenpt, Cenpu, Cep131, Cep135, Cep152, Cep164, Cep192, Cep250, Cep290, Cep41, Cep43, Cep57, Cep63, Cep70, Cep72, Cep76,
Cep78, Cetn2, Chmp2a, Chmp2b, Chmp3, Chmp4b, Chmp4c, Chmp6, Chmp7, Ckap5, Cks1b, Clasp1, Clasp2, Clip1, Cnep1r1, Cpap, Csnk1d, Csnk1e, Csnk2a1, Csnk2a2, Csnk2b, Ctdnep1, Cul1, Dbf4, Dctn1,
Dctn2, Dctn3l1, Dna2, Dsn1, Dync1h1, Dync1i1, Dync1i2, Dync1li1, Dync1li2, Dynll1, Dynll2, Dyrk1a, E2f1, E2f2, E2f3, E2f4, E2f5, Emd, Eml4, ENSRNOG00000062927, ENSRNOG00000066901, Ercc6l, Esco1, Esco2, Espl1,
Fbxl18, Fbxl7, Fbxo5, Fbxw11, Fen1, Firrm, Fkbpl, Foxm1, Fzr1, Gins1, Gins2, Gins3, Gins4, Gmnn, Golga2, Gorasp1, Gorasp2, Gtse1, H2ab2, H2ac10, H2ac18, H2ac4, H2aj, H2ax, H2az2,
H2bc1, H2bc12, H2bc27, H4c1, Haus1, Haus4, Haus5, Haus6, Haus7, Haus8, Hdac1, Hdac8, Hist1h2bc, Hist1h2bo, Hist1h2bq, Hjurp, Hsp90aa1, Hsp90ab1, Incenp, Ist1, Itgb3bp, Jak2, Kif18a, Kif20a, Kif23,
Kif2a, Kif2b, Kif2c, Kmt5a, Knl1, Kntc1, Kpnb1, Lbr, Lcmt1, Lig1, Lin37, Lin52, Lin54, Lin9, Lmna, Lmnb1, Lpin1, Lpin2, Lpin3, Lyn, Mad1l1, Mad2l1, Mapk1, Mapk3, Mapre1,
Mastl, Mau2, Mcm10, Mcm2, Mcm3, Mcm4, Mcm5, Mcm7, Mcm8, Mcph1, Mis12, Mis18bp1, Mnat1, Mzt1, Mzt2, Ncapd2, Ncapd3, Ncapg, Ncapg2, Ncaph, Ncaph2, Ndc1, Ndc80, Nde1, Ndel1,
Nedd1, Nek2l1, Nek9, Ninl, Nipbl, Nme7, Nsl1, Nudc, Nuf2, Numa1, Nup107, Nup133, Nup153, Nup155, Nup160, Nup188, Nup205, Nup210, Nup214, Nup35, Nup37, Nup42, Nup43, Nup50, Nup54,
Nup58, Nup62, Nup85, Nup88, Nup93, Nup98, Obi1, Odf2, Ofd1, Optn, Orc1, Orc2, Orc3, Orc4, Orc5, Orc6, Pafah1b1, Pcm1, Pcna, Pcnt, Pds5a, Pds5b, Phf8, Phlda1, Pkmyt1,
Plk1, Plk4, Pmf1, Pola1, Pola2, Pold1, Pold2, Pold3, Pold4, Pole, Pole2, Pole3, Pole4, Pom121, Ppme1, Ppp1cb, Ppp1cc, Ppp1r12a, Ppp1r12b, Ppp2ca, Ppp2cb, Ppp2r1a, Ppp2r1b, Ppp2r2a, Ppp2r3b,
Ppp2r5a, Ppp2r5b, Ppp2r5c, Ppp2r5d, Ppp2r5e, Prim1, Prim2, Prkaca, Prkar2b, Prkca, Prkcb, Psma1, Psma2, Psma3, Psma4, Psma5, Psma6, Psma7, Psmb1, Psmb2, Psmb3, Psmb4, Psmb5, Psmb6, Psmb6l1,
Psmb7, Psmc1, Psmc2, Psmc3, Psmc4, Psmc5, Psmc6, Psmd1, Psmd11, Psmd12, Psmd13, Psmd14, Psmd2, Psmd3, Psmd6, Psmd7, Psmd8, Ptk6, Pttg1, Rab1a, Rab1b, Rab2a, Rab8a, Rad21, Rae1,
Ran, Ranbp2, Rangap1, Rb1, Rbbp7, Rbl1, Rbl2, Rbm39, Rbx1, Rcc1, Rcc2, Rfc1, Rfc2, Rfc3, Rfc4, Rfc5, Rpa1, Rpa2, Rpa3, Rps27, Rps27a, Sdccag8, Sec13, Set, Sfi1,
Sgo1, Sgo2, Sirt2, Ska1, Ska2, Ska2l1, Skp1, Skp2, Smc1a, Smc2, Smc3, Smc4, Spast, Spc24, Spc25, Spdl1, Src, Ssna1, Stag1, Stag2, Sumo1, Taok1, Tfdp1, Tfdp2, Ticrr,
Tp53, Tpr, Tpx2, Tuba1a, Tuba1b, Tuba1c, Tuba3b, Tuba4a, Tuba8, Tubal3, Tubb1, Tubb2a, Tubb2b, Tubb3, Tubb4a, Tubb4b, Tubb5, Tubb6, Tubg1, Tubg2, Tubgcp2, Tubgcp3, Tubgcp4, Tubgcp5, Tubgcp6,
Ubb, Ubbl1, Ubc, Ube2c, Ube2d1, Ube2e1, Ube2i, Ube2s, Vps4a, Vrk1, Vrk2, Wapl, Wee1, Xpo1, Ywhae, Ywhag, Zw10, Zwilch, Zwint

Pathway: Cell Cycle, Mitotic
Identifier: 10183689
